GO term: regulation of mitochondrial mRNA stability
Species: Gallus gallus
Database: Gene Ontology annotations
Description: Any process that modulates the propensity of mitochondrial mRNA molecules to degradation. Includes processes that both stabilize and destabilize mitochondrial mRNAs.
Identifier: GO:0044528
Parent terms: is a regulation of mRNA stability
Aspect: biological process
Evidence codes: IBA biological aspect of ancestor; IEA electronic annotation

Genes annotated directly (2):
- FASTKD5 (FAST kinase domains 5): involved in, IEA
- PDE12 (phosphodiesterase 12): involved in, IEA

Genes annotated directly: involved in, IEA; IBA (5):
FASTKD2, FASTKD1, FASTK, FASTKD3, TBRG4
